Organism: Arabidopsis thaliana
Source: Gene Ontology annotations
Aspect: molecular function
Evidence codes: IBA biological aspect of ancestor; IEA electronic annotation; ISS sequence or structural similarity

Genes annotated directly (3):
- ASN2 (asparagine synthetase 2): enables, IEA; IBA
- ASN3 (asparagine synthetase 3): enables, IEA; IBA
- ASN1: enables, IEA; IBA; ISS PMID:7846154

GO term: asparagine synthase (glutamine-hydrolyzing) activity
Catalysis of the reaction: ATP + L-aspartate + L-glutamine = AMP + diphosphate + L-asparagine + L-glutamate.
Identifier: GO:0004066
Parent terms: is a carbon-nitrogen ligase activity, with glutamine as amido-N-donor
